Organism: Homo sapiens
Source: Harmonizome dataset GO Molecular Function Annotations 2015
Set type: molecular function

Genes (11):
- ADA (adenosine deaminase)
- ADA2 (adenosine deaminase 2)
- ADAD1 (adenosine deaminase domain containing 1)
- ADAD2 (adenosine deaminase domain containing 2)
- ADAR (adenosine deaminase RNA specific)
- ADARB1 (adenosine deaminase RNA specific B1)
- ADARB2 (adenosine deaminase RNA specific B2 (inactive))
- ADAT1 (adenosine deaminase tRNA specific 1)
- ADAT2 (adenosine deaminase tRNA specific 2)
- MAPDA (N6-Methyl-AMP deaminase)
- ZBP1 (Z-DNA binding protein 1)

Gene list: adenosine deaminase activity
Catalysis of the reaction: adenosine + H2O = inosine + NH3. (Gene Ontology, GO_0004000)
Link: http://amigo.geneontology.org/amigo/term/GO:0004000
